Organism: Rattus norvegicus
Source: Gene Ontology annotations
Aspect: biological process
Evidence codes: IBA biological aspect of ancestor; ISO sequence orthology

Genes annotated directly (1):
- Anks1b (ankyrin repeat and sterile alpha motif domain containing 1B): acts upstream of or within, ISO | involved in, IBA

GO term: regulation of synaptic plasticity by receptor localization to synapse
Any process that modulates synaptic plasticity, the ability of synapses to change as circumstances require, via receptor localization to the synapse, the junction between a nerve fiber of one neuron and another neuron or muscle fiber or glial cell. Processes may include receptor transport to, and/or maintenance at, the synapse.
Identifier: GO:1900383
Synonyms: regulation of synaptic plasticity by receptor localisation to synapse
Parent terms: is a receptor localization to synapse
